dicarboxylic acid biosynthetic process (GO:0043650)
Caenorhabditis elegans, WormEnrichr library Coexpression Predicted GO Biological Process 2018

Set type: genes predicted for the term from their co-expression with genes already linked to it

Genes (133):
pmt-1, pxl-1, pept-3, mca-3, F35C8.5, R07E3.1, bcat-1, mrp-1, tdo-2, epg-5, pah-1, AC3.5, trak-1, vglu-2, pcp-1, gpd-2, K02F3.2, C14H10.3, tank-1, avr-15, prdh-1, C27A7.5, gcp-2.1, fshr-1, haf-4,
acox-1.4, saeg-1, Y47G6A.5, dhcr-24, gas-1, F56F10.1, inx-16, acl-7, ncr-1, sma-10, lfe-2, R08F11.1, cyp-34A8, gob-1, cyp-33C9, zipt-2.1, gcy-12, tbc-14, tat-2, gtl-1, camt-1, C38H2.2, Y32F6A.4, vha-6, pod-2,
Y70G10A.3, aman-3, C01B10.3, mans-2, haf-9, cnnm-2, swt-1, cpna-1, bar-1, Y32F6B.1, catp-7, pbo-4, C04E12.4, npr-28, mrp-3, nkb-3, mbl-1, glc-1, strt-10, cpz-2, nhx-8, aldo-1, mlc-1, pde-6, spl-3,
slo-2, sesn-1, abt-2, adt-2, itr-1, snf-3, sulp-2, alh-8, pde-4, Y7A5A.1, srdh-1, C18B2.5, fbl-1, tax-6, ace-2, lev-11, gpd-3, srp-6, prk-1, lin-18, ceh-18, gba-1, glo-4, tpi-1, nep-2,
sulp-7, gta-1, Y38F2AR.12, gcy-28, klf-1, aagr-1, bas-1, tom-1, nhx-4, kcc-1, mlc-2, pck-2, dlk-1, smp-2, kcc-2, asp-5, gon-2, pgp-3, B0303.11, F26A3.4, Y92H12A.2, glna-1, pcp-3, cyp-33C7, egl-8,
pgp-11, jun-1, aagr-2, aqp-7, plc-1, oatr-1, vha-5, csq-1
